microRNA set: RBM4
Species: Homo sapiens
Database: miEAA, miRTarBase mature

microRNAs (3):
- hsa-let-7e-5p
- hsa-miR-197-3p
- hsa-miR-218-5p
